Organism: Homo sapiens
Source: Enrichr library Rummagene transcription factors
Set type: gene sets mined from supplementary tables of open-access papers
Resource: https://rummagene.com/

Genes (196):
AARS1, ACSL4, ADAM12, ADAMTS1, ADAMTS2, ADAMTS5, ADAMTSL4, AFAP1L2, ALDH3A1, ANP32E, AP2M1, APLP2, AREG, ARL5B, AVPI1, B3GNT7, BIRC3, BLVRB, BTG2, BUD31, C1GALT1C1, CA2, CA9, CALHM3, CEBPB,
CGNL1, CHAC1, CHORDC1, COMMD8, COQ6, CRYZL1, CTHRC1, CTSB, CXCL1, CXCL2, CXCL3, CYCS, CYP2F1, CYP2F2P, DCAKD, DDX5, DHPS, DHRS3, DPP4, EIF1, EIF1AX, EIF1AY, EIF4G2, ELOVL2, EPHA7,
F2R, FAM199X, FBXO30, FGFRL1, FLT3LG, FOS, FRRS1, GDF15, GNB1, GNG11, GPAM, GRN, GSTP1, HMOX1, HOOK2, HPRT1, HSPA1A, HSPA1B, HYCC1, IFITM2, IFITM3, IGFBP3, INHBA, ITGA3, ITGB4,
JDP2, JMJD8, KCNG1, KITLG, KLF6, KRT14, KRT6A, KRT6B, KRT6C, KRT8, LDHA, LDOC1, LRRN4, MAGT1, MAN1A1, MATN3, MB21D2, METRNL, MFSD12, MGAT4B, MMP1, MMP7, MNT, MPDU1, MSH6,
MTSS2, MYL6, MZT1, NCOR2, NES, NFIL3, NKX2-8, NOVA2, NPTXR, NRIP3, NUPR1, NXT2, OGG1, OXCT1, PABPC1, PABPC3, PAX8, PCNA, PDP1, PEMT, PHETA2, PHGDH, PIH1D1, PIK3AP1, PMAIP1,
POLR2B, PRIM1, PRRG4, PSMD2, PTGES, RAB3IL1, RACK1, RAPGEF3, RBP7, RHOT2, RPL19, RPL37, RPL8, RPS11, RPS16, RTN4RL2, RUNX3, S100A2, S100A6, SBK1, SCAMP2, SERPINB8, SESN2, SET, SETSIP,
SFN, SFR1, SHC2, SLC25A22, SLC25A39, SLC39A1, SLPI, SMIM15, SMIM30, SOX8, SPARC, SPCS2, SPCS3, SPOCK1, SRRM2, SSTR1, ST14, SUSD2, SYT12, TACSTD2, TAF9B, TCIM, TFPI, TFPI2, THBS1,
TMEM14A, TMPRSS15, TMSB4X, TNF, TNFAIP3, TNS2, TPP1, TPRKB, TRIB3, TRIM33, TSPAN13, TSPYL5, TTK, TUBB2A, TUT1, TWSG1, UQCC6, VEGFB, VGLL3, WLS, ZP3

Set: PMC4905481-oncotarget-07-11397-s003.xlsx-CtBP2 KD-Unnamed 2 AR
Study: PMC4905481
